Organism: Homo sapiens
Source: miEAA, GO Annotations indirect mature

microRNAs (248):
hsa-let-7a-2-3p, hsa-let-7b-5p, hsa-let-7c-3p, hsa-let-7g-3p, hsa-miR-100-5p, hsa-miR-103a-2-5p, hsa-miR-103a-3p, hsa-miR-106b-5p, hsa-miR-1180-3p, hsa-miR-1200, hsa-miR-1207-5p, hsa-miR-122-3p, hsa-miR-122-5p, hsa-miR-1236-3p, hsa-miR-124-3p, hsa-miR-1244, hsa-miR-1247-3p, hsa-miR-1270, hsa-miR-1285-3p, hsa-miR-1295b-3p, hsa-miR-138-2-3p, hsa-miR-140-3p, hsa-miR-142-5p, hsa-miR-150-5p, hsa-miR-15a-5p,
hsa-miR-15b-5p, hsa-miR-16-5p, hsa-miR-17-5p, hsa-miR-181a-5p, hsa-miR-181b-5p, hsa-miR-181c-5p, hsa-miR-181d-5p, hsa-miR-182-5p, hsa-miR-184, hsa-miR-185-5p, hsa-miR-1909-3p, hsa-miR-1910-5p, hsa-miR-192-5p, hsa-miR-195-5p, hsa-miR-1976, hsa-miR-20a-5p, hsa-miR-20b-5p, hsa-miR-21-5p, hsa-miR-216a-5p, hsa-miR-217-5p, hsa-miR-2276-5p, hsa-miR-2277-3p, hsa-miR-2278, hsa-miR-24-3p, hsa-miR-25-3p,
hsa-miR-26b-5p, hsa-miR-3120-5p, hsa-miR-3121-3p, hsa-miR-3148, hsa-miR-3162-3p, hsa-miR-3187-5p, hsa-miR-3194-5p, hsa-miR-3199, hsa-miR-32-5p, hsa-miR-324-3p, hsa-miR-335-5p, hsa-miR-33a-3p, hsa-miR-340-3p, hsa-miR-346, hsa-miR-34a-5p, hsa-miR-361-3p, hsa-miR-3613-3p, hsa-miR-3616-5p, hsa-miR-365a-5p, hsa-miR-365b-5p, hsa-miR-3660, hsa-miR-3664-3p, hsa-miR-3667-3p, hsa-miR-3714, hsa-miR-374b-3p,
hsa-miR-375-3p, hsa-miR-376a-3p, hsa-miR-378a-5p, hsa-miR-378g, hsa-miR-383-3p, hsa-miR-3910, hsa-miR-3943, hsa-miR-3973, hsa-miR-424-5p, hsa-miR-4262, hsa-miR-4264, hsa-miR-4279, hsa-miR-4287, hsa-miR-4306, hsa-miR-4313, hsa-miR-4314, hsa-miR-4433a-3p, hsa-miR-4438, hsa-miR-4446-5p, hsa-miR-4469, hsa-miR-4470, hsa-miR-4486, hsa-miR-4502, hsa-miR-4511, hsa-miR-451b,
hsa-miR-4524a-5p, hsa-miR-4524b-5p, hsa-miR-4526, hsa-miR-4531, hsa-miR-455-3p, hsa-miR-4635, hsa-miR-4644, hsa-miR-4650-5p, hsa-miR-4685-3p, hsa-miR-4688, hsa-miR-4691-5p, hsa-miR-4708-5p, hsa-miR-4714-3p, hsa-miR-4722-3p, hsa-miR-4736, hsa-miR-4742-3p, hsa-miR-4755-5p, hsa-miR-4756-3p, hsa-miR-4763-3p, hsa-miR-4768-3p, hsa-miR-4768-5p, hsa-miR-4775, hsa-miR-4778-3p, hsa-miR-4795-5p, hsa-miR-4796-3p,
hsa-miR-489-3p, hsa-miR-493-3p, hsa-miR-493-5p, hsa-miR-497-5p, hsa-miR-5003-3p, hsa-miR-5006-3p, hsa-miR-503-5p, hsa-miR-505-3p, hsa-miR-506-3p, hsa-miR-5088-3p, hsa-miR-510-5p, hsa-miR-5186, hsa-miR-5189-5p, hsa-miR-5192, hsa-miR-519d-3p, hsa-miR-520g-3p, hsa-miR-526b-5p, hsa-miR-544a, hsa-miR-545-3p, hsa-miR-548a-5p, hsa-miR-548aa, hsa-miR-548ab, hsa-miR-548ad-5p, hsa-miR-548ae-5p, hsa-miR-548ak,
hsa-miR-548am-5p, hsa-miR-548ap-3p, hsa-miR-548ap-5p, hsa-miR-548aq-5p, hsa-miR-548ar-5p, hsa-miR-548as-3p, hsa-miR-548as-5p, hsa-miR-548at-3p, hsa-miR-548au-5p, hsa-miR-548av-5p, hsa-miR-548ay-3p, hsa-miR-548ay-5p, hsa-miR-548az-5p, hsa-miR-548b-5p, hsa-miR-548bb-5p, hsa-miR-548c-5p, hsa-miR-548d-5p, hsa-miR-548h-5p, hsa-miR-548i, hsa-miR-548j-5p, hsa-miR-548k, hsa-miR-548l, hsa-miR-548o-5p, hsa-miR-548t-3p, hsa-miR-548t-5p,
hsa-miR-548w, hsa-miR-548y, hsa-miR-5586-5p, hsa-miR-559, hsa-miR-5590-3p, hsa-miR-562, hsa-miR-5697, hsa-miR-573, hsa-miR-578, hsa-miR-590-3p, hsa-miR-590-5p, hsa-miR-593-5p, hsa-miR-595, hsa-miR-6085, hsa-miR-612, hsa-miR-6126, hsa-miR-620, hsa-miR-625-3p, hsa-miR-627-3p, hsa-miR-642a-5p, hsa-miR-644a, hsa-miR-646, hsa-miR-6512-3p, hsa-miR-663b, hsa-miR-670-3p,
hsa-miR-6720-5p, hsa-miR-6722-3p, hsa-miR-6727-3p, hsa-miR-6735-3p, hsa-miR-6743-5p, hsa-miR-6747-3p, hsa-miR-6749-3p, hsa-miR-6778-3p, hsa-miR-6789-3p, hsa-miR-6789-5p, hsa-miR-6792-3p, hsa-miR-6792-5p, hsa-miR-6801-3p, hsa-miR-6809-3p, hsa-miR-6810-3p, hsa-miR-6813-5p, hsa-miR-6814-5p, hsa-miR-6815-3p, hsa-miR-6817-3p, hsa-miR-6827-3p, hsa-miR-6833-3p, hsa-miR-6835-3p, hsa-miR-6838-5p, hsa-miR-6845-3p, hsa-miR-6858-3p,
hsa-miR-6860, hsa-miR-6864-5p, hsa-miR-6873-3p, hsa-miR-6875-3p, hsa-miR-6882-5p, hsa-miR-6883-3p, hsa-miR-6887-3p, hsa-miR-6890-3p, hsa-miR-6892-3p, hsa-miR-7-5p, hsa-miR-7108-5p, hsa-miR-7110-3p, hsa-miR-7150, hsa-miR-766-5p, hsa-miR-8052, hsa-miR-8054, hsa-miR-877-3p, hsa-miR-885-3p, hsa-miR-9-5p, hsa-miR-92a-3p, hsa-miR-92b-3p, hsa-miR-93-5p, hsa-miR-98-5p

microRNA set: positive regulation of cell-cell adhesion (GO:0022409)
